Organism: Mus musculus
Source: MSigDB 2026.2.Mm, Mammalian Phenotype Ontology

Members (71):
Arid3a, Ccne1, Cdk5rap2, Cdk5rap3, Chd2, Cpeb4, Dnase2a, Egr1, Epo, Epor, Fam210b, Fancd2, Fen1, Flvcr1, Gata1, Gfi1b, Gt(ROSA)26Sor, Hlx, Ifng, Ikzf1, Irf2bp2, Jak2, Jak3, Jarid2, Jmjd6,
Kat6a, Katnb1, Klf1, Lhx2, Lig1, Mapk14, Mcm3, Mir144, Mir451a, Myb, Ncor1, Nfe2l1, Nfkbia, Nprl2, Picalm, Pik3r1, Plek2, Pou2f1, Ptpn2, Ptprc, Rasa3, Rb1, Rcor1, Relb, Rpl38,
Rps12, Rps7, Runx1, Safb, Samd9l, Senp1, Slc19a1, Slc20a1, Son, Spi1, Tal1, Tcea1, Tfrc, Tgfbr2, Tmcc2, Tmem14c, Tmod3, Ulk1, Wdr1, Wipf1, Zfpm1

Gene set: MP_IMPAIRED_ERYTHROPOIESIS
decrease or impairment in the process of the formation of enucleated fetal and adult erythrocytes
Exact source: MP:0014989
